PRDM5 (PR/SET domain 5)
Homo sapiens, ChEA3 tissue library, breast

Content: genes co-expressed with the factor in samples of this tissue

Co-expressed genes (300):
NXNL2, SIGLEC10, GOLGA2P11, GABRA4, ZNF442, PCDHA4, C4BPB, KLRD1, POFUT3, LGI1, CDH8, GRAMD4P7, RP11-52B19.10, CRYBB2P1, SAMD3, EFCAB6, TMC2, SLC24A4, FAM197Y9, DNAL1, ST6GAL2, RGR, CCDC169, TOGARAM2, CTD-2501B8.1,
RP1-59B16.1, RP11-296E7.1, CYB5R4, DNM1P46, STK33, SGSM1, CACNB4, NLRP11, IFT56, IQCF3, RP11-209M4.1, SERPINI2, FGF13, AL023806.1, POTEG, IL21R, UNC80, ATP10B, MAS1, HNRNPCL1, LA16C-431H6.6, C10orf143, CFAP69, GLIPR1L2, AP002962.1,
PNLIPRP1, HOATZ, DACT3, DNAJC5B, HMGB1P25, INTU, WASHC2EP, MCF2L2, LCLAT1, WBP2NL, GALR1, CMSS1, RAX2, CAPS2, RPS15AP32, RPS26P34, CCDC30, ROCK1P1, ZNF92P2, FAR2P3, RP11-484L7.2, TRGC2, GADL1, EIF3EP2, DNAI4,
FAM135B, NPAP1, CFAP97D1, ALG9, MMS22L, TRIM51DP, LRTM3, RP11-474L11.5, NDUFB4P2, DHODH, TECRL, CCDC136, AC003045.1, GTF2F2P2, TRIM51G, RP11-296P7.4, RP11-324J13.3, CORIN, ZNF670-ZNF695, RP11-74M13.4, FNDC8, KIAA0513, WDPCP, RP11-149F8.3, COX6B1P5,
ATP7A, MRPL53P1, RP11-119H12.3, KLF2P4, KCNV1, CCDC125, HTN1, MGAT4C, EPPIN, TEX35, ADH7, OLA1P3, RP11-403N16.5, MYLK3, MKRN3, EYS, ZNF519, RP11-153M7.3, BCRP7, CXorf38, IGLVVI-22-1, HLA-DRB7, RPS10P20, CTD-2311M21.2, TMBIM7P,
AC008072.1, ZNF826P, ZFP82, ACBD7, ZSCAN30, EFCAB3, AC007279.2, AC010886.2, ARHGAP10, TPH2, RP11-169L17.3, DYNAP, RP11-44F14.1, RP11-288G3.3, RP11-111M22.2, CCDC90B, DGKB, PUS7L, NUDT16L2P, XKR9, ARHGAP15, CCDC144A, TMEM212, LDHAL6CP, SLFN12L,
ASB3, RP11-307A17.2, BRAF, ZNF471, PPIP5K2, AGGF1P3, PDE12, GYG2P1, YBX1P3, TCAF2, LPO, RP5-1000K24.2, ADAM32, RP11-409K15.1, SMIM11B, GSG1, BCL2, C10orf67, ATP5MGP2, DELEC1, KIR3DX1, ASB18, CHRNA7, WTIP, FCRL5,
KCNK10, UTS2B, ATP5F1AP10, CCDC122, ERVW-1, TIAM2, HLA-DPB2, RP11-749H20.3, SCN3B, HNRNPA3P2, CCDC171, ELL, SYCP1, HERC2P4, ANKRD36BP2, PPP5D1P, CDKL5, RPS4XP9, DCDC1, TEX9, RPL23AP35, SULT1C5P, TPRXL, XRCC2, SULT1B1,
ZNF429, LINC00680, TBC1D32, FAM228B, WSCD1, ADGRE2, SHISA9, FSIP2, TMEM236, TTLL13, CYP46A1, IGFL4, PATE4, RPLP0P2, GOLGA8J, PCDHGA8, ANKRD20A19P, COL28A1, GRAMD4P3, FBXL2, RPS26P47, ODF2L, TCEANC2, SCD5, CTD-3233P19.8,
RP11-455G16.1, ABCC9, FAM47E, SLC4A5, NOS1, CDH7, MTRFR, CYB5R5, PGBD2, RPS24P6, LGALS9DP, FBXO15, SEC14L6, RP11-526A4.1, INO80C, ANKLE1, HTN3, ALG11, YBX1P10, ZKSCAN3, ORC4, TTC34, ACSM2A, ACSM2B, HLA-L,
SF3A3P1, AC009065.1, CA5A, PGM5P2, MYOM3, ANKRD20A3P, CHP2, ST18, UBE2V1P1, SLC35D4, CYP3A5, OR7D2, C4orf36, TMEM182, CTC-340A15.1, LYRM7, FAM153B, RDH16, OR6K1P, HNRNPCP8, ZNF829, CTCFL, ACOT11, SLC14A2, TCTN1,
GRIK2, ZNF492, ZNF280D, MIPOL1, KATNAL2, FRK, CLN5, TMEM45A, ZNF445, KIAA2012, RP11-313J2.1, AC110926.4, YBX1P6, RP11-47I22.4, FAM241A, USP33, KPNA5, EFHC1, PARP15, C20orf144, AC008132.13, RP3-417G15.1, CFAP92, IGHV1OR15-3, AC109486.1
